Organism: Homo sapiens
Source: Harmonizome dataset DisGeNET Gene-Disease Associations
Set type: disease
Association: gene-disease associations curated from genetic association studies
Measurement: genetic association by data aggregation from genome-wide association and other genetic association studies

Genes (160):
ABHD12, ACE, ACTB, ADAM9, AGER, AGK, AKR1B1, ALDH18A1, APEH, APOE, BCL2, BFSP1, BFSP2, BLM, CAPN15, CAPN2, CASP1, CASR, CAT, CCN2, CD81, CDKL5, CDKN2A, CFAP97, CHMP4B,
CHST1, CLPB, CLRN1, CNP, COL2A1, COL4A1, COL4A2, CPAMD8, CPE, CRYAA, CRYAB, CRYBA1, CRYBA4, CRYBB2, CRYBB3, CRYGA, CRYGB, CRYGC, CRYGD, CRYGS, CRYM, CRYZ, CXCL8, CYP27A1, DMPK,
DMRTA1, DNM2, DNMBP, EBP, EFNA5, EGF, EGFR, EPHA1, EPHA2, ERCC2, FAR1, FN1, FOXE3, G6PD, GABPA, GALK1, GALT, GCNT2, GH1, GIT2, GJA3, GJA8, GJB2, GJB6, GSPT1,
GSTK1, GSTM1, HLA-B, HMGA2, HPGDS, HSF1, HSF4, HSPA4, IARS2, IDO1, IFNG, IFNGR1, IGF1, IL1B, INPP5B, INS, INTS1, KCNQ1, KEAP1, KLC1, KRT1, LAMA3, LOC102724652, LOC105371045, LOXL1,
LSS, MIP, MRGPRX3, MSRB1, MT-CO1, MT-CO3, MYH9, NFE2L2, NHS, OCRL, OPA1, OPA3, OPN1LW, OPN4, PAX6, PCNA, PCSK9, PITX2, PITX3, PMVK, POLG, POLR3B, PRDX6, PSEN1, PTGS2,
PTPN11, REN, RPS6KB2, SEC23A, SERPINE1, SIPA1L3, SIX5, SLC4A4, SLC5A2, SLC7A2, SLCO6A1, SOD1, SOD2, SORD, SPARC, SPTLC1, STOM, TBC1D20, TBPL2, TDRD7, TGFB1, TGFB2, TGFBI, TGM2, TP53,
TPT1, TRPV5, TXNIP, UBL4A, UCHL1, VIM, VSX2, WRN, XPC, ZAP70

Set: Bilateral Cataracts (Disorder)
Link: https://www.disgenet.org/browser/0/1/0/C0521707
